# Sweat and sebaceous gland cell, Skin

Organism: Homo sapiens
Source: CellMarker 2.0
Tissue: Skin
Condition: normal

Marker genes (1):
- DCD (dermcidin): experiment (PMID 35013299)

Papers: Single cell transcriptomic landscape of diabetic foot ulcers. Nature communications 2022 (PMID 35013299)
